microRNA set: positive regulation of apoptotic signaling pathway (GO:2001235)
Species: Homo sapiens
Database: miEAA, GO Annotations indirect mature

microRNAs (320):
hsa-let-7a-2-3p, hsa-let-7a-5p, hsa-let-7b-5p, hsa-let-7c-3p, hsa-let-7c-5p, hsa-let-7d-5p, hsa-let-7f-5p, hsa-let-7g-3p, hsa-let-7g-5p, hsa-miR-101-3p, hsa-miR-103a-2-5p, hsa-miR-106a-5p, hsa-miR-106b-3p, hsa-miR-106b-5p, hsa-miR-1207-5p, hsa-miR-1225-3p, hsa-miR-1229-3p, hsa-miR-1229-5p, hsa-miR-124-3p, hsa-miR-1246, hsa-miR-1247-3p, hsa-miR-1249-5p, hsa-miR-1277-5p, hsa-miR-128-3p, hsa-miR-1283,
hsa-miR-1285-3p, hsa-miR-1293, hsa-miR-1303, hsa-miR-130a-3p, hsa-miR-1321, hsa-miR-133b, hsa-miR-1343-3p, hsa-miR-135b-5p, hsa-miR-140-5p, hsa-miR-142-3p, hsa-miR-145-5p, hsa-miR-146a-5p, hsa-miR-1470, hsa-miR-148a-5p, hsa-miR-155-5p, hsa-miR-15b-5p, hsa-miR-16-5p, hsa-miR-17-5p, hsa-miR-181a-5p, hsa-miR-181c-5p, hsa-miR-182-5p, hsa-miR-1827, hsa-miR-185-3p, hsa-miR-18a-3p, hsa-miR-18a-5p,
hsa-miR-1909-3p, hsa-miR-190a-3p, hsa-miR-191-3p, hsa-miR-1910-3p, hsa-miR-1914-5p, hsa-miR-192-5p, hsa-miR-193a-5p, hsa-miR-193b-3p, hsa-miR-196b-3p, hsa-miR-196b-5p, hsa-miR-197-5p, hsa-miR-1972, hsa-miR-199a-5p, hsa-miR-19a-3p, hsa-miR-19b-3p, hsa-miR-200b-3p, hsa-miR-200c-3p, hsa-miR-202-5p, hsa-miR-203a-3p, hsa-miR-204-3p, hsa-miR-204-5p, hsa-miR-20a-5p, hsa-miR-20b-5p, hsa-miR-21-5p, hsa-miR-2117,
hsa-miR-214-3p, hsa-miR-215-5p, hsa-miR-216a-3p, hsa-miR-218-5p, hsa-miR-219b-3p, hsa-miR-2276-5p, hsa-miR-23a-3p, hsa-miR-2467-5p, hsa-miR-26a-5p, hsa-miR-26b-5p, hsa-miR-27a-3p, hsa-miR-27b-3p, hsa-miR-296-3p, hsa-miR-302a-5p, hsa-miR-302f, hsa-miR-3074-5p, hsa-miR-30a-5p, hsa-miR-30c-5p, hsa-miR-30e-3p, hsa-miR-3123, hsa-miR-3127-3p, hsa-miR-3132, hsa-miR-3144-5p, hsa-miR-3153, hsa-miR-3156-5p,
hsa-miR-3173-3p, hsa-miR-3184-5p, hsa-miR-3187-5p, hsa-miR-3191-3p, hsa-miR-3191-5p, hsa-miR-3194-3p, hsa-miR-32-5p, hsa-miR-3201, hsa-miR-320a-3p, hsa-miR-324-3p, hsa-miR-326, hsa-miR-330-5p, hsa-miR-331-3p, hsa-miR-335-5p, hsa-miR-338-3p, hsa-miR-34a-5p, hsa-miR-3529-5p, hsa-miR-3606-3p, hsa-miR-3612, hsa-miR-3617-3p, hsa-miR-3619-5p, hsa-miR-3622a-3p, hsa-miR-3622b-3p, hsa-miR-363-5p, hsa-miR-3665,
hsa-miR-3667-3p, hsa-miR-3672, hsa-miR-3681-3p, hsa-miR-370-3p, hsa-miR-371a-3p, hsa-miR-376c-3p, hsa-miR-378b, hsa-miR-378g, hsa-miR-379-5p, hsa-miR-3907, hsa-miR-3919, hsa-miR-3927-3p, hsa-miR-423-5p, hsa-miR-4257, hsa-miR-4282, hsa-miR-429, hsa-miR-432-5p, hsa-miR-4433a-3p, hsa-miR-4443, hsa-miR-4469, hsa-miR-4477a, hsa-miR-4480, hsa-miR-4483, hsa-miR-4486, hsa-miR-4492,
hsa-miR-4498, hsa-miR-4505, hsa-miR-4510, hsa-miR-4517, hsa-miR-4530, hsa-miR-4643, hsa-miR-4646-5p, hsa-miR-4649-3p, hsa-miR-4650-5p, hsa-miR-4651, hsa-miR-4652-5p, hsa-miR-466, hsa-miR-4667-3p, hsa-miR-4667-5p, hsa-miR-4668-5p, hsa-miR-4695-5p, hsa-miR-4698, hsa-miR-4700-5p, hsa-miR-4708-3p, hsa-miR-4711-3p, hsa-miR-4720-3p, hsa-miR-4724-5p, hsa-miR-4739, hsa-miR-4742-5p, hsa-miR-4756-5p,
hsa-miR-4763-3p, hsa-miR-4768-3p, hsa-miR-4768-5p, hsa-miR-4786-5p, hsa-miR-4789-3p, hsa-miR-4791, hsa-miR-4794, hsa-miR-4804-3p, hsa-miR-483-3p, hsa-miR-484, hsa-miR-490-3p, hsa-miR-493-5p, hsa-miR-5001-5p, hsa-miR-5008-3p, hsa-miR-5011-5p, hsa-miR-504-5p, hsa-miR-511-5p, hsa-miR-513a-3p, hsa-miR-513c-3p, hsa-miR-5189-5p, hsa-miR-5193, hsa-miR-519d-3p, hsa-miR-541-3p, hsa-miR-544b, hsa-miR-545-3p,
hsa-miR-548c-3p, hsa-miR-548m, hsa-miR-548p, hsa-miR-5583-3p, hsa-miR-5589-3p, hsa-miR-5691, hsa-miR-5787, hsa-miR-590-3p, hsa-miR-592, hsa-miR-607, hsa-miR-608, hsa-miR-6080, hsa-miR-6085, hsa-miR-612, hsa-miR-6127, hsa-miR-6129, hsa-miR-6130, hsa-miR-6133, hsa-miR-615-3p, hsa-miR-626, hsa-miR-637, hsa-miR-642a-5p, hsa-miR-649, hsa-miR-650, hsa-miR-6511a-3p,
hsa-miR-6511a-5p, hsa-miR-6511b-3p, hsa-miR-6513-3p, hsa-miR-6515-3p, hsa-miR-6515-5p, hsa-miR-654-5p, hsa-miR-664a-5p, hsa-miR-6721-5p, hsa-miR-6722-3p, hsa-miR-6728-3p, hsa-miR-6732-5p, hsa-miR-6733-5p, hsa-miR-6737-3p, hsa-miR-6739-5p, hsa-miR-6742-3p, hsa-miR-6745, hsa-miR-6748-5p, hsa-miR-6752-5p, hsa-miR-6756-3p, hsa-miR-6756-5p, hsa-miR-6758-5p, hsa-miR-6765-3p, hsa-miR-6766-5p, hsa-miR-6767-3p, hsa-miR-6769a-3p,
hsa-miR-6769a-5p, hsa-miR-6769b-5p, hsa-miR-6771-3p, hsa-miR-6779-5p, hsa-miR-6783-3p, hsa-miR-6784-3p, hsa-miR-6795-3p, hsa-miR-6797-5p, hsa-miR-6799-5p, hsa-miR-6802-3p, hsa-miR-6805-3p, hsa-miR-6808-5p, hsa-miR-6809-5p, hsa-miR-6810-5p, hsa-miR-6813-5p, hsa-miR-6825-5p, hsa-miR-6826-3p, hsa-miR-6827-5p, hsa-miR-6830-3p, hsa-miR-6831-5p, hsa-miR-6833-3p, hsa-miR-6842-5p, hsa-miR-6844, hsa-miR-6845-3p, hsa-miR-6847-5p,
hsa-miR-6849-3p, hsa-miR-6852-5p, hsa-miR-6856-5p, hsa-miR-6860, hsa-miR-6862-3p, hsa-miR-6864-3p, hsa-miR-6866-5p, hsa-miR-6873-3p, hsa-miR-6873-5p, hsa-miR-6876-3p, hsa-miR-6887-3p, hsa-miR-6888-3p, hsa-miR-6891-5p, hsa-miR-6892-3p, hsa-miR-6893-3p, hsa-miR-6893-5p, hsa-miR-7110-5p, hsa-miR-7155-5p, hsa-miR-7157-3p, hsa-miR-7162-3p, hsa-miR-761, hsa-miR-762, hsa-miR-766-3p, hsa-miR-769-5p, hsa-miR-8063,
hsa-miR-8065, hsa-miR-8066, hsa-miR-8069, hsa-miR-8076, hsa-miR-8080, hsa-miR-8083, hsa-miR-8089, hsa-miR-8485, hsa-miR-877-3p, hsa-miR-889-3p, hsa-miR-92a-1-5p, hsa-miR-92a-2-5p, hsa-miR-92a-3p, hsa-miR-92b-3p, hsa-miR-93-5p, hsa-miR-936, hsa-miR-939-3p, hsa-miR-940, hsa-miR-942-5p, hsa-miR-98-5p
